Organism: Dictyostelium discoideum
Source: Gene Ontology annotations
Aspect: molecular function
Evidence codes: IBA biological aspect of ancestor; IDA direct assay; IEA electronic annotation; IMP mutant phenotype; IPI physical interaction; ISS sequence or structural similarity; TAS traceable author statement

Genes annotated directly (31):
- abpC (actin binding protein): enables, IPI with rasD PMID:16735078
- cnrF (EF-hand domain-containing protein): enables, IPI with rab11A PMID:24335649
- darA (armadillo-like helical domain-containing protein): enables, IPI with racC PMID:9802899; IPI with racE PMID:9802899
- DDB_G0280955 (RabGAP/TBC domain-containing protein): enables, IPI with rab8A PMID:18636095; IPI with rab11A PMID:18636095
- DDB_G0285871 (Mog1 family protein): enables, ISS; IBA
- DDB_G0288977 (IQGAP-related protein): enables, IDA PMID:30622175
- elmoE (engulfment and cell motility ELM family protein): enables, IPI with racB PMID:22264729
- erkB (ERK subfamily protein kinase): enables, IPI with rasD PMID:16735078
- exoc6 (exocyst complex subunit 6): enables, IPI with rab8A PMID:22323285
- forH (actin binding protein): enables, IPI with rac1A PMID:15908944; IEA
- gapA (IQGAP-related protein): enables, IPI with rac1B PMID:20375144; IPI with rac1C PMID:20375144
- gnrA (gelsolin-related protein): enables, IPI with rasD PMID:16735078
- gxcDD: enables, IDA PMID:17584488
- lis1 (WD40 repeat-containing protein): enables, IPI with rac1A PMID:15800059
- nutf2 (nuclear transport factor 2): enables, ISS; IEA
- p2xA (P2X receptor): enables, IPI with rab11A PMID:24335649
- pakB (PAKA subfamily protein kinase): enables, IPI with rac1A PMID:15509655; IEA
- pakC (PAKA subfamily protein kinase): enables, IPI with racB PMID:15470506; IEA
- phg2 (ARK family protein kinase): enables, IPI with rapA PMID:15194808
- phgA (RabGAP/TBC domain-containing protein): enables, IPI with rab14 PMID:18636095; IPI with rab11A PMID:18636095
- pikA (phosphatidylinositol-4,5-diphosphate 3-kinase): enables, IPI with rasG PMID:10473630; IPI with rasD PMID:12062104; IPI with rasG PMID:20089846; IPI with rapA PMID:20089846; 3 more
- pikB (phosphatidylinositol-4,5-diphosphate 3-kinase): enables, IPI with rasD PMID:12062104; IPI with rasG PMID:20089846; IPI with rapA PMID:20089846; IPI with rasG PMID:23843627; 2 more
- pikC (phosphatidylinositol-4,5-diphosphate 3-kinase): enables, IPI with rasG PMID:20089846; IPI with rapA PMID:20089846; IEA
- pikF (phosphatidylinositol 3-kinase): enables, IPI with rasG PMID:23843627; IPI with rasS PMID:23843627
- pirA (component of SCAR regulatory complex): enables, IMP (has input rac1A; has input rac1B; has input rac1C) PMID:30393033; IEA
- pkbA (AKT family protein kinase): enables, IPI with rasD PMID:16735078
- psrA (protein phosphatase 2A regulatory subunit): enables, IPI with rasD PMID:26424797; IPI with rasC PMID:26424797
- rapA: enables, IDA PMID:12186953
- rdiA (hypothetical protein): enables, TAS PMID:15726806
- rgaA (IQGAP-related protein): enables, TAS PMID:17897809; IPI with rac1B PMID:20375144; IPI with rac1C PMID:20375144; IPI with rac1A PMID:9739079; 1 more
- wasA (Wiscott-Aldrich syndrome protein): enables, IPI with UniProtKB:P60953 PMID:15728724; IPI with rac1B PMID:16968699; IPI with UniProtKB:P60953 PMID:16968699; IPI with UniProtKB:P63000 PMID:16968699

Genes annotated directly: enables, IBA (15):
DDB_G0271088, DDB_G0271844, DDB_G0272038, DDB_G0279937, DDB_G0280165, DDB_G0281043, DDB_G0285073, DDB_G0285563, DDB_G0289495, DDB_G0291115, docA, docB, docC, docD, fam45

Genes annotated directly: enables, IEA (21):
cnrP DDB_G0269860 DDB_G0279693 DDB_G0283745 DDB_G0291838 fam49 forA forB forD forE forF gefL gefV ipo13A ipo13B ipo4 tnpo xpo1 xpo5 xpot yipf1

Genes annotated directly: enables, ISS (4):
- DDB_G0280143 (Rab escort protein)
- rabggta (Rab geranylgeranyltransferase alpha subunit)
- rabggtb (Rab geranylgeranyltransferase beta subunit)
- ranbp1 (Ran binding protein 1 domain-containing protein)

GO term: small GTPase binding
Binding to a small monomeric GTPase.
Identifier: GO:0031267
Parent terms: is a GTPase binding
